V(D)J recombination
Rattus norvegicus, Gene Ontology annotations

The process in which immune receptor V, D, and J, or V and J gene segments, depending on the specific receptor, are recombined within a single locus utilizing the conserved heptamer and nonomer recombination signal sequences (RSS).

Identifier: GO:0033151
Synonyms: V(D)J joining; V-D-J joining; V-D-J recombination; V-J joining; V-J recombination
Parent terms: is a somatic diversification of immune receptors via germline recombination within a single locus
Child terms with annotated genes: immunoglobulin V(D)J recombination (12); T cell receptor V(D)J recombination (5)
Aspect: biological process
Evidence codes: IBA biological aspect of ancestor; IEA electronic annotation; ISO sequence orthology

Genes annotated directly (5):
- Dcaf1 (DDB1 and CUL4 associated factor 1): involved in, ISO
- Hmgb1 (high mobility group box 1): involved in, ISO
- Lig4 (DNA ligase 4): acts upstream of or within, ISO | involved in, IEA; ISO
- Rag1 (recombination activating 1): acts upstream of or within, ISO | involved in, IEA; IBA; ISO
- Rag2 (recombination activating 2): acts upstream of or within, ISO | involved in, IBA; IEA; ISO

Genes annotated directly: acts upstream of or within, ISO (5):
Atm, Dclre1c, Prkdc, Xrcc4, Xrcc6

Shown not to apply (2):
- Lig1 (DNA ligase 1): involved in, ISO
- Lig3 (DNA ligase 3): involved in, ISO

Further genes annotated to more specific terms (12):
Tcf3, Yy1, Nhej1, Foxp1, Bcl11b, Smc4, Smc2, Cyren, Tcf7, Lef1, Ncaph, Polb
